# regulation of establishment of protein localization to chromosome

Organism: Saccharomyces cerevisiae S288C
Source: Gene Ontology annotations
Aspect: biological process
Evidence codes: IGI genetic interaction; IMP mutant phenotype

Any process that modulates the frequency, rate or extent of the directed movement of a protein to a specific location on a chromosome.

Genes annotated directly (3):
- SIN4 (Sin4p): involved in, IGI with GAL11 (part of cellular response to heat; has input core mediator complex) PMID:23447536; IMP (part of cellular response to heat; has input core mediator complex) PMID:23447536; IMP (part of cellular response to heat; has input RPO21) PMID:23447536
- GAL11 (Gal11p): involved in, IGI with SIN4 (part of cellular response to heat; has input core mediator complex) PMID:23447536; IMP (part of cellular response to heat; has input core mediator complex) PMID:23447536; IMP (part of cellular response to heat; has input RPO21) PMID:23447536
- HSF1 (stress-responsive transcription factor HSF1): involved in, IMP (has input core mediator complex) PMID:23447536

Identifier: GO:0070202
Synonyms: regulation of establishment of protein localisation to chromosome
Parent terms: is a regulation of establishment of protein localization
Regulates: regulates establishment of protein localization to chromosome
